snai-1 (C2H2-type domain-containing protein)
Caenorhabditis elegans, TFLink, small- and large-scale evidence

Targets (3):
mrps-28, spcs-3, sre-23
